Structure: muscle cell of male genital muscle II
Species: Drosophila melanogaster
Database: Alliance of Genome Resources curated wild-type expression
Description: Any muscle cell (FBbt:00005074) that is part of some male genital muscle II (FBbt:00059153).
Identifier: FBbt:00110926
Synonyms: aedeagus retractor muscle cell; muscle cell of muscle ii; penis retractor muscle cell
Parent terms: is a male genital muscle cell; part of male genital muscle II

Genes expressed here (1):
- dsx (doublesex): (adult stage, in situ reporter) PMID:20454565
